Organism: Homo sapiens
Source: Harmonizome dataset HMDB Metabolites of Enzymes
Set type: metabolite
Association: protein-metabolite associations by manual literature curation
Measurement: association by literature curation

Genes (34):
APOA1, APOA4, APOA5, APOB, APOC3, APOE, CD36, CEL, CES1, CETP, CPT1A, CPT1B, CPT2, DGAT1, DGAT2, LIPA, LIPC, LIPE, LIPF, LIPG, LPL, MGLL, MOGAT1, MOGAT2, MOGAT3,
MTTP, P4HB, PLB1, PNLIP, PNLIPRP1, PNLIPRP2, PNPLA3, PNPLA4, SLC27A1

Gene set: TG(20:4(5Z,8Z,11Z,14Z)/16:0/20:4(8Z,11Z,14Z,17Z))
Link: http://www.hmdb.ca/metabolites/HMDB54040
